Regulator: ERG (ETS transcription factor ERG)
Organism: Homo sapiens
Source: RegNetwork

Targets (46):
- CXCL8 (C-X-C motif chemokine ligand 8)
- ETS2 (ETS proto-oncogene 2, transcription factor)
- SPP1 (secreted phosphoprotein 1)
- HPGD (15-hydroxyprostaglandin dehydrogenase)
- ETV1 (ETS variant transcription factor 1)
- VIM (vimentin)
- NOS3 (nitric oxide synthase 3)
- SPI1 (Spi-1 proto-oncogene)
- CXCR4 (C-X-C motif chemokine receptor 4)
- SETDB1 (SET domain bifurcated histone lysine methyltransferase 1)
- ESR1 (estrogen receptor 1)
- ANPEP (alanyl aminopeptidase, membrane)
- POU4F1 (POU class 4 homeobox 1)
- COL11A2 (collagen type XI alpha 2 chain)
- HMOX1 (heme oxygenase 1)
- MMP2 (matrix metallopeptidase 2)
- SOX4 (SRY-box transcription factor 4)
- TDRD1 (tudor domain containing 1)
- TFF3 (trefoil factor 3)
- KCNN2 (potassium calcium-activated channel subfamily N member 2)
- MMP3 (matrix metallopeptidase 3)
- CDH5 (cadherin 5)
- TGFBR2 (transforming growth factor beta receptor 2)
- CRISP3 (cysteine rich secretory protein 3)
- PIM1 (Pim-1 proto-oncogene, serine/threonine kinase)
- WNT11 (Wnt family member 11)
- TNNC1 (troponin C1, slow skeletal and cardiac type)
- ILK (integrin linked kinase)
- ENG (endoglin)
- ADAMTS1 (ADAM metallopeptidase with thrombospondin type 1 motif 1)
- MMP9 (matrix metallopeptidase 9)
- H4C13 (H4 clustered histone 13)
- EPB41L4B (erythrocyte membrane protein band 4.1 like 4B)
- TMPRSS2 (transmembrane serine protease 2)
- FLI1 (Fli-1 proto-oncogene, ETS transcription factor)
- ICAM1 (intercellular adhesion molecule 1)
- VWF (von Willebrand factor)
- EPB41L3 (erythrocyte membrane protein band 4.1 like 3)
- FGF2 (fibroblast growth factor 2)
- TNC (tenascin C)
- ZEB1 (zinc finger E-box binding homeobox 1)
- JUN (Jun proto-oncogene, AP-1 transcription factor subunit)
- CD19 (CD19 molecule)
- ERG (ETS transcription factor ERG)
- ICAM2 (intercellular adhesion molecule 2)
- FLT1 (fms related receptor tyrosine kinase 1)
